Organism: Homo sapiens
Source: miEAA, NPInter mature

microRNAs (26):
hsa-miR-106a-3p hsa-miR-520a-5p hsa-miR-130a-3p hsa-miR-519d-3p hsa-miR-106b-3p hsa-miR-454-3p hsa-miR-3666 hsa-miR-520e-3p hsa-miR-302d-3p hsa-miR-302b-3p hsa-miR-520d-5p hsa-miR-372-3p hsa-miR-20b-3p hsa-miR-196b-3p hsa-miR-302e hsa-miR-373-3p hsa-miR-520b-3p hsa-miR-301b-3p hsa-miR-526b-3p hsa-miR-302a-3p hsa-miR-520c-3p hsa-miR-301a-3p hsa-miR-93-3p hsa-miR-4295 hsa-miR-130b-3p
hsa-miR-5590-3p

microRNA set: CTD-2377D24.6
